Organism: Homo sapiens
Source: Enrichr library Cancer Cell Line Encyclopedia
Set type: genes highly expressed in a cancer cell line relative to other lines
Resource: https://portals.broadinstitute.org/ccle/home

Genes (85):
LOC100506075, IGFL1, SP6, SLC35C1, ARL15, DKFZP434J0226, GAN, PLEKHA4, KRTAP4-1, KLK11, TPRXL, IVL, MIEN1, KLK6, MAB21L4, ABCA2, PGAP3, SLC26A9, HOTAIR, A2ML1, LEMD1, PIK3C2G, CYSRT1, EDAR, ERBB2,
VSIG2, IGFL2, PSMB3, KRT23, LRAT, IL36R, AXIN2, KREMEN1, SULT2B1, PRR9, SPRY3, GPR35, SIM2, SGPL1, CACNB1, LGR6, RAPGEFL1, LOC100507378, FBXL20, CISD3, KCNB2, DTX2P1-UPK3BP1-PMS2P11, NAPG, KRT20, MSLN,
ODAM, WNT11, CST5, ZFP57, SYT8, TNNI2, DOK7, AOC1, C5AR1, KLK14, MAOB, UPK3B, CDK12, NIPAL4, IL20RA, A4GALT, KLK7, CWC25, PIP4K2B, SLC9A2, DHDH, FGF3, ADGRG5, KLK10, IGSF9B,
PPP1R1B, PADI1, FGF20, OSBPL7, MED1, GRB7, LAMP5, MYH14, ACTL8, STARD3

Set: NCIN87 STOMACH
